Organism: Homo sapiens
Source: Alliance of Genome Resources disease annotations
Evidence codes: IAGP association of genotype and phenotype; IEA electronic annotation; IEP expression pattern

Associated genes (1):
- CPOX (coproporphyrinogen oxidase): implicated, IAGP PMID:30385147; IAGP PMID:9888388; IAGP PMID:12181641; 2 more | implicated via orthology, IEA based on Cpox (Mmu) | marker, IEP PMID:6886003

Disease: hereditary coproporphyria
An autosomal dominant porphyria that is due to a deficiency of COPROPORPHYRINOGEN OXIDASE in the LIVER, the sixth enzyme in the 8-enzyme biosynthetic pathway of HEME. Clinical features include both neurological symptoms and cutaneous lesions. Patients excrete increased levels of porphyrin precursors, 5-AMINOLEVULINATE and COPROPORPHYRINS.
Identifier: DOID:13269
Synonyms: coproporphyria; coproporphyrinogen oxidase deficiency; CPO deficiency; CPOX deficiency; CPOX-related condition; CPOX-related disorders
Parent terms: is a digenic disease; is a acute porphyria; is a Hepatic Porphyrias
